Organism: Homo sapiens
Source: UniBind robust binding sites (part 9 of 13)
Method: ChIP-seq peaks with a well-placed motif match, within 1000 bases of a transcription start site; from most of the collection's experiments

Genes with a site, most supported first, continued:
SLC9A3-OT1, CEP72, ENSG00000249650, LINC02982, ENSG00000249116, LOC105374642, MTRR, FASTKD3, ENSG00000278877, ENSG00000279698, SEMA5A, SNHG18, LINC02112, NENFP3, ENSG00000250247, CDH18, AC139497.1, LOC100533677, ENSG00000250914, ENSG00000271378, CPLANE1, CPLANE1-AS1, GDNF, ENSG00000251215, DAB2,
LINC02104, LOC124900202, PRELID3BP5, ENSG00000286656, ENSG00000289206, PAIP1, SNX18, MIR449C, LNCBRM, NDUFB4P2, PART1, RNF180, RN7SL169P, RPS2P23, AC010359.3, BDP1, ENSG00000288883, NSA2, GFM2, RNU6-1330P, F2R, ENSG00000225407, S100Z, ENSG00000254170, HAPLN1,
RNU6-727P, MEF2C-AS2, RNU6-308P, RGMB, LOC105379104, PPIP5K2, PDZPH1P, LINC02115, NUDT12, LOC285638, HMGB3P16, YTHDC2, TICAM2, ENSG00000249249, ENSG00000272139, ALDH7A1, FBN2, SLC27A6, CDC42SE2, ENSG00000235775, IRF1, SOWAHA, RNU6-1148P, RN7SKP64, RNU5B-4P,
PFDN1, HBEGF, ANKHD1, ANKHD1-EIF4EBP3, TMCO6, HARS2, HARS1, PCDHA5, PCDHB5, PCDHB11, PCDHGA1, FCHSD1, ENSG00000289478, ENSG00000279679, YIPF5, RBM27, RBM27-POU4F3, ENSG00000275871, MIR143, SYNPO, ENSG00000253852, CCDC69, ENSG00000253897, RN7SKP232, MIR1294,
SOX30, C5orf52, ENSG00000223908, C1QTNF2, ENSG00000224012, ENSG00000254066, ENSG00000253660, ENSG00000253978, ENSG00000254192, AC011389.2, ENSG00000248222, ENSG00000279752, RN7SL339P, NEURL1B, ERGIC1, LINC01484, ENSG00000251670, MIR4634, ARL2BPP6, ENSG00000290935, ENSG00000270989, SIMC1, GRK6, PDLIM7, ENSG00000289390,
LOC107986494, RPS8P7, ENSG00000250222, ENSG00000230433, FOXC1, ENSG00000232654, BPHL, TUBB2A, ENSG00000288840, PRP4K, AL138831.1, ENSG00000260239, PPP1R3G, AL136307.1, ENSG00000279368, BLOC1S5, BLOC1S5-TXNDC5, RPL21P62, PAK1IP1, C6orf52, STMND1, RNA5SP204, CDKAL1, ENSG00000233848, ALDH5A1,
KIAA0319, H2AC7, H2BC7, ENSG00000282988, LOC101928743, BTN2A1, ZNF322, MIR3143, POM121L2, H2AC16, MAS1LP1, HLA-F, HLA-A, TRIM39, HCG18, ENSG00000270604, VARS2, PSORS1C1, TCF19, CCHCR1, ZDHHC20P2, HCP5, ENSG00000233902, DDX39B-AS1, APOM,
BAG6, SNORD48, SNHG32, C2, C2-AS1, CYP21A2, RNF5, HLA-DMB, HLA-DMA, ENSG00000248993, HLA-DPA1, MIR219A1, RING1, ENSG00000288751, PHF1, CUTA, UQCC2, TCP11, FANCE, ENSG00000287891, RNF8, MOCS1, TUBBP9, MDFI, ENSG00000231102,
USP49, CIMIP3, GUCA1ANB-GUCA1A, RRP36, TTBK1, AL136131.3, RPL36P10, CRISP3, TIAL1P1, LOC730101, FBXO9, LOC128031835, ELOVL5, RN7SKP256, KILH, AL135905.1, LOC128125822, AL589935.3, OGFRL1, KHDC1-AS1, ENSG00000243501, ENSG00000217268, ENSG00000218483, AL391840.3, AL359715.3,
RWDD2A, KRT18P64, ENSG00000280277, RN7SL336P, UBE2J1, ENSG00000226455, GRIK2, ENSG00000217120, RNU6-897P, POPDC1, POPDC1-AS1, AL356859.1, ARMC2, ENSG00000219700, CDC40, LOC100420531, ENSG00000218676, ENSG00000271498, ENSG00000289925, HS3ST5, ENSG00000244158, NUS1, ENSG00000289372, SLC35F1, RPS15AP21,
AL512283.3, HEY2-AS1, ENSG00000255330, EEF1DP5, ENSG00000226149, ENSG00000288977, MIR548H5, LOC100421775, CCN2, MIR548AJ1, MOXD1, VNN1, TARID, ENSG00000213118, COX5BP2, MTFR2, ENSG00000216519, SMIM28, CCDC28A, CCDC28A-AS1, ZC2HC1B, ENSG00000276680, PLAGL1, STXBP5, SAMD5,
LOC124901426, RAET1G, RAET1L, PPP1R14C, AL450344.3, CCDC170, VIP, ENSG00000275419, AL117344.2, EZR-AS1, AL627422.2, LINC02901, ENSG00000292246, PACRG-AS3, AL627443.3, SFT2D1, LOC100289495, RPS6KA2-IT1, UNC93A, KIF25, BX322234.2, ERMARD, DYNLT2, AL078605.1, FAM20C,
AC093627.3, CHLSN, RADIL, ENSG00000188365, AC093620.1, FSCN1, RNF216-IT1, KDELR2, ZNF316, UMAD1, ENSG00000283549, ENSG00000271526, LINC02889, SNX13, ENSG00000279048, MIR1302-6, LINC01162, MIR1183, ENSG00000105889, MALSU1, ENSG00000289109, GSDME, SNX10-AS1, LINC02981, MIR196B,
HOXA10-HOXA9, ENSG00000278708, TRIL, AC005162.2, ENSG00000235669, FKBP14, ENSG00000237004, SEPTIN7, SEPTIN7-DT, AC007327.2, SFRP4, ENSG00000289366, TRGV5P, TRG-AS1, AMPH, RALA, AC004837.4, AC004837.2, ENSG00000175741, C7orf25, HECW1-IT1, LOC124901619, LUARIS, URGCP, URGCP-MRPS24,
PURB, AC004854.2, SEPTIN7P2, ENSG00000291208, AC004869.2, LINC01446, VSTM2A, SNORA15, ENSG00000231504, ZNF107, ENSG00000282381, ENSG00000272693, ENSG00000289177, GTF2IRD1P1, RPL31P38, LOC105375344, CT66, SBDSP1, BAZ1B, BUD23, DNAJC30, METTL27, ELN-AS1, RFC2, AC005008.2,
SEMA3A, ELAPOR2, ABCB4, STEAP4, DPY19L2P4, AC002458.1, AC079760.1, AC007566.1, SAMD9L, DLX5, BHLHA15, BRI3, ZNF655, AZGP1, TSC22D4, PCOLCE-AS1, GIGYF1, EPHB4, ENSG00000232445, COL26A1, SAMTOR, PPP1R3A, LOC102724434, CAV2, ENSG00000275359,
ENSG00000277583, ST7-AS1, ENSG00000273596, ENSG00000288635, ENSG00000273571, ENSG00000276100, LINC02476, PTPRZ1, ENSG00000227573, RNU6-296P, AC006148.1, AC018638.7, CCDC136, FLNC, KLF14, PODXL, ENSG00000223436, LOC124900235, DGKI, ENSG00000289438, LOC124900243, ATP6V0A4, CLEC2L, TRBV12-2, TRBV12-5,
TRBV23-1, ENSG00000239293, TAS2R40, AC073342.2, LOC154761, KRABD3, ZNF775-AS1, AOC1, ABCB8, ABCF2, ABCF2-H2BK1, KMT2C, EN2, RNF32-AS1, MNX1, AC007269.1, ENSG00000254104, MIR8055, LOC105379224, ERI1, XKR6, AC069185.1, ENSG00000205879, TRMT9B, LOC100421023,
MICU3, ENSG00000289225, VPS37A, CNOT7, AP006248.6, AC027117.1, RPL30P9, ENSG00000254064, NEFM, AF106564.1, MIR6841, ENSG00000287185, MMP12P1, ENSG00000253567, EXTL3-AS1, SARAF, AC044849.1, LEPROTL1, ENSG00000289334, UBXN8, NRG1, KCNU1, ASH2L, AC016813.1, ATP6V1G1P2,
ENSG00000290028, ENSG00000253330, CEBPD, ENSG00000279881, OPRK1, ENSG00000244159, AC092819.2, CYP7A1, TOX-DT, TOX, LOC124900267, AC113143.1, TTPA, CRH, C8orf44, PPP1R42, RNA5SP268, TERF1, RDH10, DSTNP3, LY96, AC087627.1, CASC9, ENSG00000276673, ZC2HC1A,
ENSG00000286675, LOC101927040, RN7SL41P, ENSG00000253760, ENSG00000280193, ENSG00000248978, MMP16, PIP4P2, RUNX1T1, AC016885.1, RAD54B, GDF6, AP003117.2, LAPTM4B, ENSG00000288752, RGS22, AP003472.2, AP000424.2, ENSG00000253355, ENSG00000254063, AP001208.1, ENSG00000250684, RPL5P24, CTHRC1, TMEM74,
PKHD1L1, AARD, SLC30A8, ENSG00000254037, ANXA13, LOC101927588, ENSG00000253227, LOC101927657, SLA, LOC124900268, RNU6-144P, ENSG00000274064, ENSG00000254183, PSCA, SLURP2, LY6E, ENSG00000247317, TOP1MT, CYC1, SLC33A2, AF235103.3, RN7SL592P, LINC01231, AL354977.1, AL137071.1,
RPS5P6, INSL6, MIR4665, RPL23AP57, AL161443.1, AL512643.1, ENSG00000276667, SNORA30B, IFNA20P, ENSG00000235108, KCTD10P1, LINGO2, TZMP1, AL589642.2, SMU1, AL356489.4, UBE2R2-AS1, ARID3C, CD72, LOC101926948, TPM2, NPR2, TMEM8B, EXOSC3, ENSG00000243085,
PGM5P2, CNTNAP3B, FKBP4P6, ANKRD20A3P, ENSG00000290971, ENSG00000288771, ENSG00000289163, ALDH1A1, C9orf40, ENSG00000203321, PCA3, AL499602.1, RMI1, NTRK2, GOLM1, S1PR3, MIR4290, ROR2, ANKRD19P, LOC101929748, ENSG00000288271, ZNF484, CARD19, LOC101927993, ENSG00000200570,
PHF2, HSD17B3, AL133477.2, ENSG00000228366, SVEP1, FAM225B, BSPRY, POLE3, C9orf43, ZNF618, TLR4, ENSG00000285082, BRINP1, TTLL11, PTGS1, PDCL, MIR7150, NEK6, MIR181A2HG, OLFML2A, ENSG00000229582, MIR4672, EEIG1, DNM1, CERCAM,
NUP188, DOLK, MIGA2, AL391056.2, ASS1, EXOSC2, PRRC2B, MED27, SETX, BARHL1, MIR548AW, ADAMTSL2, OLFM1, SOHLH1, KCNT1, LOC107987142, ENSG00000279813, GPSM1, DKFZP434A062, MIR126, ENSG00000274356, C8G, LINC02908, DPP7, TPRN,
BX255925.1, EHMT1, ARRDC1-AS1, ARSL, ENSG00000285679, AC003685.1, WWC3, GOT2P7, RPL35AP37, ZRSR2, RAI2, MAP3K15, ENSG00000201592, ENSG00000201882, AL928596.1, AL807740.1, ZFX-AS1, ENSG00000289472, POLA1, ATP6AP2, NDP, ZNF674-AS1, ZNF674, JADE3, ENSG00000288759,
ENSG00000237351, UBA1, ELK1, ZNF81, FTSJ1, EBP, ENSG00000286268, AC115618.2, OTUD5, ENSG00000288908, GRIPAP1, PPP1R3F, IQSEC2, FGD1, PFKFB1, UBQLN2, ZXDB, AL158141.1, SLC16A2, MAGT1, LOC124905202, SH3BGRL, HMGN5, ENSG00000215093, PABPC5,
PABPC5-AS1, DIAPH2-AS1, XKRX, TIMM8A, H2BP8, ARMCX5, ARMCX5-GPRASP2, GPRASP3, ENSG00000224632, LL0XNC01-250H12.3, PRPS1, MID2, LONRF3, SLC25A43, UPF3B, AKAP14, FERP1, DCAF12L2, SLC25A14, STK26, RAP2C, RAP2C-AS1, HS6ST2, GPC3-AS1, PHF6,
HPRT1, LINC00629, MOSPD1, RTL8A, INTS6L, INTS6L-AS1, MMGT1, BRS3, RBMX, LDOC1, SPANXA2-OT1, FMR1, FMR1-AS1, ENSG00000274086, MAMLD1, IDH3G, SSR4, L1CAM, GDI1, SLC10A3, SPRY3, LINC00278, ENSG00000234620, ENSG00000290954, RNU6-1199P,
LINC02593, PERM1, LINC01342, TNFRSF18, SDF4, ENSG00000225905, MMP23B, AL589739.1, TNFRSF14, ENSG00000238164, MMEL1, TTC34, TP73, AL365330.1, ESPN, ENSG00000227634, SLC2A5, AL928921.1, SLC25A33, PIK3CD, PIK3CD-AS2, ENSG00000271264, ENSG00000272078, SRM, RNU6-291P,
KIAA2013, CASP9, SLC25A34, ENSG00000237938, ENSG00000224459, SPEN-AS1, RNU1-5P, LINC02783, MIR1290, IFFO2, MICOS10, PLA2G2A, UBXN10, CAMK2N1, FAM43B, CDA, HSPE1P27, ENSG00000231978, ENSG00000279625, C1QC, C1QB, ENSG00000229010, LOC107984928, MYOM3, ENSG00000230703,
AL031280.1, SELENON, ENSG00000252190, LOC124900433, CNKSR1, CRYBG2, TRNP1, DNAJC8, SNHG3, SNORA44, SNORA16A, GMEB1, AL161638.2, ENSG00000232768, ENSG00000225142, NKAIN1, RNU6-40P, ENSG00000284543, ENSG00000229167, TINAGL1, ENSG00000235790, IQCC, ENSG00000224066, FNDC5, TMEM54,
AZIN2, AL662907.3, LOC100422287, RNA5SP42, AL121988.1, ZMYM6, ENSG00000271741, SFPQ, ZMYM4, TFAP2E, AGO4, EVA1B, SNIP1, ENSG00000284623, BMP8A, RPL21P20, ZFP69, RN7SL326P, AC093151.8, SCMH1, SCMH1-DT, ERMAP, ZNF691-DT, ENSG00000233708, ARTN,
LINC01144, HPDL, GPBP1L1, TMEM69, TSPAN1, DMBX1, EFCAB14-AS1, CYP4Z2P, ENSG00000290081, LINC01738, AL356289.1, ENSG00000290466, SPATA6, RPL21P25, RNU6-1026P, ENSG00000230585, ENSG00000237130, GAPDHP51, MIR761, RNA5SP48, RN7SL788P, TUT4, AL591167.1, DIO1, AL357673.2,
MRPL37, CYB5R5, TMEM61, LOC105378736, RNU6-830P, ENSG00000283445, ENSG00000228121, AC093424.1, LINC01748, NFIA-AS2, ENSG00000213703, MIR6068, SLC35D1, RNU6-387P, RNU7-80P, DIRAS3, ARL5AP3, AL353771.1, NEGR1-IT1, SLC44A5, ADGRL4, AL157944.1, LINC01361, SSX2IP, MIR4423,
SELENOF, LOC105378842, LRRC8C, ENSG00000271949, ENSG00000226394, LRRC8D, ENSG00000272931, AL161797.1, ENSG00000225446, LINC02609, MIR137HG, MIR137, MIR2682, AC104453.1, ENSG00000280040, PLPPR5, AC104457.2, AC104506.1, DPH5, DPH5-DT, S1PR1, AMY2B, ENSG00000226822, HENMT1, AL160171.1,
WDR47, CFAP276, ELAPOR1, SARS1, AMIGO1, GSTM2, ENSG00000224927, CSF1, AL358215.1, UBE2FP3, TMIGD3, PPM1J, ENSG00000224167, RPS19P2, RPS2P14, BCL2L15, NGF, LINC01762, AL390066.1, LINC02868, CD2, ENSG00000224238, RNVU1-26, PDZK1, ANKRD35,
LIX1L, AC241644.3, LOC101927468, AC245100.1, RNVU1-1, RNVU1-3, ENSG00000225871, ENSG00000274020, ENSG00000280649, ENSG00000285062, H2AC18, ENSG00000290791, RN7SL473P, ANXA9, TIPE2, AL391069.1, RFX5, RFX5-AS1, CGN, AL589765.7, KRT8P28, SPTLC1P4, RNU6-160P, S100A5, CRTC2,
MIR190B, CHRNB2, LOC107985206, RNU6-1297P, AL162734.1, SYT11, BGLAP, AL590666.4, AL590666.1, NTRK1, LRRC71, CYCSP52, SLAMF9, PEX19, SLAMF1, B4GALT3, ADAMTS4, ENSG00000289106, CFAP126, ENSG00000288670, FCRLB, RN7SL466P, OLFML2B, AL590408.1, DDR2,
RN7SL861P, ENSG00000228289, RXRG, AL583804.1, FMO11P, DUTP6, MAEL, ILDR2, STYXL2, LINC01363, Z99943.1, ENSG00000250762, LOC101928596, ENSG00000285622, SELL, KIFAP3, LOC646804, LOC124900454, PIGC, RNU6-693P, Z97198.1, SLC9C2, TNN, AL031290.1, BRINP2,
ENSG00000232750, RN7SL230P, AL162431.1, RNF2, PDC, PLA2G4A, AL929288.1, RPS3AP9, ENSG00000228215, AL138778.1, ENSG00000227240, ENSG00000273844, LOC124904478, RNU6-704P, ENSG00000223396, AC092800.1, RNU6-501P, GPR37L1, ENSG00000226148, CYB5R1, ENSG00000231547, ENSG00000288925, LINC00303, REN, MDM4,
LOC124900453, RAB7B, ENSG00000285417, EIF2D, CD34, MIR205HG, MIR205, TRAF3IP3, SYT14, LOC124904503, RD3, AC105275.1, NTRAS, AL360091.2, AC011700.1, RPLP0P5, HLX-AS1, QRSL1P2, LOC124904522, SEPTIN7P13, ENSG00000291068, CNIH4, AC092811.1, ENSG00000289962, ENSG00000289348,
ITPKB-IT1, ENSG00000237193, ENSG00000227711, TRIM11-AS1, H2BC27P, RNA5SP18, LOC124900442, RNA5SP79, ENSG00000227934, MIR1182, ENSG00000223982, RNU6-1211P, AL161640.2, LYST-AS1, MIR1537, ENSG00000235371, ERO1B, SDCCAG8, AL590483.1, NLRP3, OR2G2, OR2W3, DDX20P1, LARP4B-DT, ENSG00000278419,
AC022535.1, AKR1C2, UCN3, ENSG00000201581, ENSG00000270811, LINC02642, CELF2, CELF2-AS2, AL731559.1, CCDC3, ENSG00000227175, RNA5SP301, C1QL3, AL353576.1, TRDMT1, ST8SIA6, PRPF38AP2, AIFM1P1, ENSG00000289528, PRTFDC1, AL512598.1, ENSG00000285859, LINC01516, GAD2, ENSG00000213770,
AL390866.1, SVIL, ENSG00000217094, CCDC7, ENSG00000232525, ENSG00000271335, CCNY, ENSG00000287528, NAMPTP1, CCNYL2, VN1R54P, ENSG00000259869, ENSG00000237389, DEPP1, CEP164P1, WASHC2C, ENSG00000290460, PTPN20, RPS6P14, AC068898.2, C10orf71, ENSG00000236208, C10orf53, TIMM23B-AGAP6, TIMM23B,
PARG, AC016822.1, AL355474.1, FAM13C, ENSG00000235816, RPS3AP38, HERC4, ENSG00000233590, ENSG00000232734, TSPAN15, AIFM2, UNC5B-AS1, CDH23, ENSG00000230526, AL731563.3, ECD, FAM149B1, RNU6-883P, MYOZ1, ZNF503-AS1, AC010997.2, RNU6-673P, ENSG00000225652, ENSG00000213514, AC010163.3,
NUTM2B-AS1, NUTM2E, LOC642361, ENSG00000279399, ENSG00000233703, NRG3, AL096706.1, AL390786.1, RNU1-65P, CDHR1, ENSG00000271880, ENSG00000272734, AL136982.7, SHLD2, RN7SL733P, AL138767.1, PAPSS2, RN7SL78P, RNLS, ENSG00000289952, ACTA2-AS1, AL157394.3, AL391704.2, ENSG00000252993, ENSG00000236493,
AL358613.2, RBP4, FRA10AC1, SORBS1, AL365273.1, MIR607, ENSG00000232875, KAZALD1, TLX1, TLX1NB, AL133387.2, BTRC, FGF8, HPS6, NOLC1, SLC68A1, ENSG00000278498, PCGF6, AL121929.2, SH3PXD2A, LOC105378482, RBM20, AL158163.1, SHOC2, BBIP1,
ACSL5, AL157786.1, LOC124900297, LOC101927692, ENSG00000205433, MIR3663HG, MIR3663, PDZD8, ENSG00000258114, SNORA19, ENSG00000271343, BAG3, PLPP4, ENSG00000227307, AL731566.2, HTRA1, ENSG00000285955, ZRANB1, MIR4296, AL157888.1, EDRF1, AL158835.2, FANK1, ENSG00000213170, GLRX3,
ENSG00000232903, LINC01168, ENSG00000256925, ADAM8, FUOM, PGGHG, AC136475.3, B4GALNT4, TMEM80, AP006621.4, KRTAP5-AS1, IFITM10, AC068580.1, ENSG00000250644, AC068580.5, CD81-AS1, COX6CP18, TRPC2, ENSG00000289468, RRM1, OR52B4, OR52I1, OR51P1P, ENSG00000285498, HBE1,
OR51Q1, FHIP1B, CNGA4, OR5P3, SNORA3B, SNORA23, RPL21P97, H3P33, LOC105376556, ENSG00000254670, RASSF10, ENSG00000254791, ENSG00000213785, SNORD14B, SNORD14A, KCNC1, ENSG00000212789, HTATIP2, AC116534.1, ENSG00000254594, SLC5A12, ELP4, IMMP1L, AL078612.1, WT1-AS,
WT1, ENSG00000278822, AL049629.1, LMO2, AC132216.1, CD44, SLC1A2-AS2, ENSG00000280321, RPL7AP56, AC021713.1, RNU6-99P, LOC100419712, RPL7AP79, ENSG00000254497, AC116021.1, CREB3L1, LRP4, AC021573.1, AC090559.2, RNU5E-10P, KF459542.1, AGBL2, NUP160, TRIM51CP, OR4C49P,
OR10AK1P, OR5AM1P, ENSG00000274150, RTN4RL2, OR10W1, GLYATL1, OR4D9, MS4A7, PRPF19, ENSG00000257052, VWCE, FTH1, ENSG00000279491, SCGB2A2, AP003064.1, AP001363.2, ZBTB3, TEX54, SNHG1, SNORD25, SNORD27, SNORD26, PLAAT5, PLAAT3, ZFTA,
SPINDOC, AP006333.1, DNAJC4, FKBP2, LOC114841035, BAD, KCNK4, KCNK4-CATSPERZ, SLC22A11, RPS16P6, ENSG00000270775, VPS51, AP003068.1, ENSG00000275948, ENSG00000279243, AP000769.6, KCNK7, PCNX3, AP001266.1, CCDC85B, CATSPER1, RIN1, B4GAT1-DT, AP001107.5, RNU6-1238P,
ENSG00000255949, ENSG00000231793, NDUFS8, GAL, TESMIN, CPT1A, TPCN2, AP003071.1, SMIM38, ENSG00000279459, KRTAP5-7, KRTAP5-11, UNC93B6, ENSG00000284625, NUMA1-AS1, ENSG00000255672, ENSG00000256448, AP003717.4, NEU3, TPBGL, SNORD15B, ENSG00000255326, RNA5SP344, AP002340.1, AP003119.3,
MYO7A, ENSG00000255010, CREBZF, ENSG00000279742, MIR6755, RN7SL225P, AP003059.2, GRM5, ENSG00000279697, TUBB4BP4, AP003718.1, SRP14P2, HPRT1P3, CWC15, KDM4D, ENSG00000255039, MIR3920, ENSG00000290773, ENSG00000225678, RNU7-159P, ENSG00000289383, CARD18, MSANTD4, LOC124900307, ENSG00000289465,
ENSG00000255093, PIH1D2, NKAPD1, AP002840.1, AP000997.2, ENSG00000246100, TAGLN, AP000757.2, FXYD2, FXYD6-AS1, TREH, UPK2, RPS25, TRAPPC4, ENSG00000283704, ENSG00000254892, ENSG00000263873, OAF, POU2F3, RPS4XP12, AP001977.1, BSX, SNORD14E, SLC5A4P1, AP001804.1,
PKNOX2, PKNOX2-DT, LOC403312, KIRREL3-AS3, LOC101929473, TP53AIP1, ENSG00000255358, ENSG00000255220, IGSF9B, VPS26B, NCAPD3, ENSG00000289399, B3GAT1, SLC6A13, ENSG00000290285, AC005343.1, DCP1B, AC005342.1, ENSG00000256769, ENSG00000256030, AC125807.2, ENSG00000250770, PRMT8, CCND2, ENSG00000285901,
FGF23, AKAP3, ENSG00000255639, ANO2, ENSG00000269968, ACRBP, PIANP, ENO2, MIR200CHG, AC018653.3, RPS20P28, ZNF705A, RNU6-275P, AC006581.2, M6PR, ENSG00000272917, KLRF2, CLEC1A, TMEM52B, TAS2R20, TAS2R64P, ENSG00000291182, IQSEC3P2, ENSG00000277705, GPR19,
AC008115.1, RPS26P46, FAM234B, AC092828.1, SLCO1B3, SOX5, DNAI7, ETFRF1, ENSG00000279173, AC087257.1, TSPAN11, DENND5B-AS1, BICD1-AS1, AC084824.5, LINC02406, ENSG00000229899, MUC19, CNTN1, RNA5SP360, ENSG00000257896, DBX2, ENSG00000257319, LOC100419293, RPL13AP21, AC008035.1,
ENSG00000258352, AC008083.2, ENSG00000257906, AC004801.5, ENSG00000257885, ENSG00000279875, DRC2, RHEBL1, DNAJC22, KCNH3, AC020612.4, FAM186B, GPD1, AC008147.1, TFCP2, SLC4A8, AC068987.1, TMDD1, ACVRL1, KRT7, KRT75, KRT6C, KRT6A, KRT5, IGFBP6,
HOTAIR, HOXC8, FLJ12825, CMARR, SCAT2, NFE2, ENSG00000257477, GTSF1, MUCL1, NEUROD4, RDH5, ENSG00000257384, ENSG00000257390, AC034102.4, ESYT1, AC034102.6, AC073896.5, ZBTB39, NXPH4, SHMT2, AC137834.2, PIP4K2C, DTX3, B4GALNT1, AGAP2,
MIR26A2, ENSG00000258184, RPL32P26, RPL36AP41, RNU6-1009P, AC135895.1, MSRB3, AC107308.1, HMGA2-AS1, HELB, MRPL40P1, ENSG00000256077, ENSG00000256708, IL26, ENSG00000251301, ENSG00000256678, ENSG00000289595, AC127894.1, RPS26P45, RNU4-65P, ENSG00000257302, LGR5, CAPS2, RPL21P98, AC130415.1,
SYT1, ENSG00000257894, MIR4699, ENSG00000257296, ENSG00000258179, DCN, RPL21P106, LINC02412, NUDT4, ENSG00000257252, ENSG00000258271, MIR7844, ENSG00000283422, PAFAH1B2P2, ENSG00000271177, ENSG00000257803, AC084398.2, NOPCHAP1, C12orf75, TMEM263-DT, LOC124900324, WSCD2, SART3, DAO, IFT81,
ADAM1B, TRAFD1, OAS1, AC012157.2, MED13L, AC079384.1, RPL36P15, ENSG00000258285, SRRM4, MIR1178, RNU4-1, RNF10, LOC128071547, UNC119B, AC069234.1, OASL2P, HIP1R, ENSG00000278866, ENSG00000279171, LINC02372, LOC105370061, AC079949.6, AC068787.5, ENSG00000280217, ENSG00000279455,
AC117500.3, SFSWAP, ULK1, GALNT9, LINC00442, ENSG00000290620, AL356259.1, ENSG00000237164, ENSG00000238132, TPTE2-AS1, AL355001.2, ZMYM2, GJB2, RPSAP54, ENSG00000233851, ENSG00000289133, ENSG00000230022, RNY3P4, ENSG00000290660, ENSG00000273167, ENSG00000285228, ENSG00000253771, RPL34P27, MTMR6, GPR12,
RBBP8P2, USP12, ENSG00000230641, FLT3, FLT1, ENSG00000279393, LINC00426, ENSG00000237879, ENSG00000215515, ENSG00000230300, AL138999.1, CCDC169, CCDC169-SOHLH2, SMAD9, ENSG00000279025, ENSG00000236354, PRDX3P3, ENSG00000238189, AL512506.1, NRAD1, ENSG00000237361, ENSG00000225727, LOC105370185, SUCLA2-AS1, AL157813.1,
ENSG00000287599, ENSG00000289900, LINC00462, PHF11, ARL11, AL158195.1, ENSG00000229906, MIR4703, ENSG00000280296, ENSG00000244471, ENSG00000290856, RNU7-88P, LINC01074, LINC00395, TRIM60P19, ENSG00000280580, RPL21P109, ENSG00000227952, ENSG00000251715, DIS3, PIBF1, LINC00347, ENSG00000223880, LMO7-AS1, ACOD1,
EDNRB, OBI1-AS1, POU4F1, ENSG00000229246, AL590807.1, RNU6-77P, KRT18P27, ENSG00000292285, GPC5, ENSG00000289204, RNY4P27, ENSG00000286334, IPO5, AL161896.1, ENSG00000260992, ASNSP3, LOC107984574, TPP2, POGLUT2, LINC00676, MIR8073, SPACA7BP, LOC105370364, AL353704.2, LINC02297,
ENSG00000277367, OR4K5, PIP4P1, AL355075.3, RNASE3, ENSG00000136315, RNASE2, ARHGEF40, TOX4, RAB2B, SALL2, ENSG00000256385, AC243972.1, TRAV4, TRAV12-1, TRAV12-2, TRAV13-2, TRAV14DV4, TRAV12-3, TRAV20, TRAV28, TRAV35, TRAJ39, TRAJ38, TRAJ7,
OR6J1, MMP14, RNU6-1046P, AL132855.1, MIR208B, NGDN, THTPA, TINF2, ENSG00000289979, TGM1, GZMB, RNU11-5P, NUBPL, ENSG00000257155, AL136298.1, BAZ1A, SEPTIN7P1, MBIP, AL132857.1, NKX2-8, ENSG00000201395, ENSG00000286123, LOC124903416, RPL32P29, AL591770.1,
ENSG00000258955, LOC124903317, AL158801.3, AL355834.2, ENSG00000258519, ENSG00000239510, GPR135, LOC101927702, GNRHR2P1, C14orf39, AL049874.3, ENSG00000258485, CDC50B, LINC03033, LINC01303, ENSG00000259093, RHOJ, RNU6-1162P, ENSG00000270912, PLEKHG3, GALNT16, AL359317.1, ENSG00000280073, SMOC1, SLC8A3,
SIPA1L1-AS1, MIR7843, RN7SL586P, ENSG00000252839, ENSG00000258376, ACOT1, HEATR4, PNMA1, FCF1, AREL1, ENSG00000289918, AF107885.2, ENSG00000258876, AC007686.4, ZDHHC22, ENSG00000258668, ENSG00000258718, ENSG00000259035, AL049775.2, AL136501.1, ENSG00000258752, AL096869.3, TTC7B-AS2, AL135818.1, AL133240.1,
SLC24A4, LGMN, SERPINA3, LINC02292, AL133467.2, TUNAR, ENSG00000258793, RPL3P4, ENSG00000234648, DEGS2, RN7SL523P, RN7SKP92, MIR370, LOC124903417, LOC124903420, SNORD114-27, ENSG00000223403, AL049836.1, RPL26P4, LINC00605, ENSG00000270705, RNU7-160P, RNU4-68P, INF2, VESTAR,
BTBD6, TEX22, MTA1, MTA1-DT, IGHA1, IGHV3-30, IGHV3-37, IGHVII-53-1, IGHV3-57, IGHV3-72, IGHV3-75, IGHV3-76, ENSG00000215567, GOLGA6L22, CYFIP1, GOLGA6L26, ENSG00000259905, AC090983.1, AC144833.1, GOLGA6L25, AC174469.1, ENSG00000229389, ENSG00000290766, ARHGAP11A, ENSG00000262728,
ARHGAP11A-SCG5, ENSG00000259505, ENSG00000289289, TSLIG3B, ENSG00000259269, RPUSD2, PLA2G4F, ENSG00000246283, ENSG00000285117, RNU1-119P, SORD2P, AC090527.1, LOC100419366, AC022467.1, COPS2, ENSG00000259467, MIR4716, RNU6-94P, AC073964.1, MIR4713, SCG3, ENSG00000259632, ENSG00000289025, AC023906.3, MYO5C,
ENSG00000280362, ENSG00000285805, PRTG, ENSG00000289948, LIPC-AS1, FAM81A, AC092079.2, ENSG00000259513, RORA-AS2, AC107905.1, C2CD4B, GOLGA2P11, MIR422A, MTFMT, AC013553.3, RASL12, ENSG00000279268, IGDCC4, RAB11A, RPL9P25, AC116913.1, PIAS1, CALML4, ITGA11, LOC105370873,
ANP32A, RNU6-745P, LARP6, RPL17P39, AC064799.2, NR2E3, PARP6, CELF6, ENSG00000273025, ENSG00000259691, INSYN1, TBC1D21, ENSG00000260624, AC023300.1, ENSG00000261821, ENSG00000277718, CSK, ENSG00000261779, COMMD4, CIMAP1C, LOC101929408, ENSG00000259652, LINGO1, ENSG00000290666, CIB2,
ENSG00000259474, ENSG00000290426, TMED3, MINAR1, ENSG00000259642, AC015871.4, BCL2A1, AC016705.3, ENSG00000270919, ENSG00000286488, ENSG00000259692, ENSG00000259315, FSD2, RAMAC, MIR1179, ABHD2, AC013565.3, POLGARF, ENSG00000279708, ANPEP, MIR5009, AC087284.1, ENSG00000270322, AC091167.5, IQGAP1,
ENSG00000258665, AC127520.1, AC123784.1, ENSG00000258739, ENSG00000259064, ENSG00000253954, ENSG00000258741, ENSG00000288991, ENSG00000258785, ENSG00000259275, AC087477.4, RN7SKP254, LINC02251, ENSG00000259621, HSP90B2P, LYSMD4, RNA5SP402, ENSG00000259430, AC090907.3, ENSG00000289271, RNU6-807P, OR4F13P, Z69666.1, ENSG00000286901, ENSG00000230428,
PIGQ, ENSG00000282907, AL022341.2, Z97653.1, CCDC78, GNG13, SOX8, CEROX1, AC009041.1, ENSG00000260403, TSR3, GNPTG, AL031710.2, MAPK8IP3-AS1, MIR1225, PGP, PRSS22, AC003965.2, KREMEN2, PKMYT1, RNU1-125P, AJ003147.1, OR1F1, DNASE1, SRL,
SEPTIN12, NAGPA, AC026458.2, MTCO3P24, MTATP6P24, AC007220.2, AC009121.4, LITAF, SNX29, NPIPB2, ENSG00000278979, AC010333.3, AC010401.2, LINC02130, MPV17L, ENSG00000261130, NOMO3, TMC7, COQ7, AC130456.4, CCP110, KNOP1, ENSG00000260395, SMG1P1, RRN3P3,
ENSG00000291060, ENSG00000280400, ENSG00000279276, ENSG00000289171, ARHGAP17, AQP8, AC145285.6, TUFM, ENSG00000260908, LOC101928215, ENSG00000205534, ENSG00000279583, QPRT, YPEL3, YPEL3-DT, CD2BP2, PHKG2, CTF1, ORAI3, ENSG00000261487, PRSS8, PYCARD, PYCARD-AS1, RUSF1, RUSF1-DT,
KRABD5, ENSG00000260087, ENSG00000260341, AC018558.2, ENSG00000259821, AC027348.1, RNY4P3, ENSG00000260249, NOD2, ENSG00000279427, AC026462.5, LINC03064, ENSG00000261439, OGFOD1, NUDT21, CCL17, CIAPIN1, COQ9, LOC388282, NDRG4, RPL12P36, DUXAP11, ENSG00000261278, ENSG00000260650, ENSG00000288854,
RRAD, AC027682.3, ENSG00000289164, DPEP2, AC020978.3, AC009137.2, PDXDC2P-NPIPB14P, PDXDC2P, ENSG00000290709, IL34, ZNF19, MARVELD3, AC009075.1, ENSG00000260664, AC116667.1, HCCAT5, RPS4Y1P1, CTRB2, GABARAPL2, VN2R10P, AC092376.2, GAN, ENSG00000289067, ENSG00000279681, ENSG00000197943,
TAF1C, AC092377.1, AC018695.6, FOXC2, ENSG00000279142, SLC7A5-AS1, CA5A, ENSG00000260443, IL17C, CYBA, MIR4722, ENSG00000256982, AC135782.3, AC010538.1, FANCA, DEF8, PRDM7, PRPF8, AC130343.2, RN7SL608P, OR1D5, ATP2A3, ZZEF1, SPNS2, ENSG00000229782,
MYBBP1A, RN7SL784P, CHRNE, KIF1C, INCA1, SMIM48, MIR324, TMEM95, AC026954.3, ENSG00000288993, ENSG00000271002, MFSD6L, PIK3R5, PIK3R5-DT, AC005323.1, TMEM238L, AC005548.1, AC005244.2, AC084167.1, ARHGAP44, ARHGAP44-AS1, AC005224.1, RPL9P2, ZNF286A, ENSG00000255104,
ENSG00000227790, ENSG00000290377, AC002553.1, AC093484.4, SNORD65, LINC03227, MIR33B, MIR6777, LLGL1, AC127537.1, ENSG00000262074, AC007952.4, SNORD3D, LOC105371574, ENSG00000263107, AC005722.4, ALDH3A1, ULK2, ENSG00000265916, ENSG00000235546, ENSG00000236504, ENSG00000265099, ENSG00000263368, TMEM97, VTN,
SARM1, SLC13A2, NEK8, LOC101927018, LOC100421028, ENSG00000239256, GIT1, ENSG00000263370, RNU6-920P, SLC6A4, CRLF3, DPRXP4, ENSG00000265118, RN7SL79P, SUZ12, PSMD11, AC005549.1, AC022903.1, LIG3, SLFN11, SLFN12, AC015849.4, CCL5-AS1, HEATR9, 7SK,
LYZL6, ENSG00000275688, CCL15, AC243829.1, LOC105371749, GGNBP2, AC243830.2, LHX1-DT, ENSG00000275029, C17orf78, AC243585.1, MIR4734, AC006449.6, MIR4726, LOC100287808, PCGF2, LRRC37A11P, ENSG00000266013, STARD3, ENSG00000287644, RARA-AS1, ENSG00000278918, KRT26, AC004231.3, KRT12,
KRTAP9-1, KRTAP9-8, KRTAP9-4, KRT33A, KRT37, KRT9, HAP1, TUBG2, AC100793.2, WNK4, LOC124904152, TMUB2, ASB16-AS1, ENSG00000288877, AC091152.2, EFTUD2, DNAAF19, AC015936.2, MIR6784, PLCD3, AC091132.2, LINC02210, ENSG00000263293, COPZ2, MIR152,
AC004477.3, HOXB-AS3, MIR3185, AC091179.1, AC006487.2, ENSG00000249176, DLX3, SAMD14, COL1A1, ENSG00000249406, TMEM92, ENSG00000253102, EPN3, CACNA1G, ENSG00000248702, CA10, ENSG00000263096, TMEM100, AC015912.1, COIL, SCPEP1, AC015813.4, PPM1E, ENSG00000278863, H3P42,
LINC02875, AC080038.2, ENSG00000264907, ENSG00000270587, ENSG00000271779, ENSG00000271587, CACNG4, PSMD12, AC005495.2, ENSG00000228639, LINC01152, ENSG00000243514, SSTR2, ENSG00000264860, SDK2, GPR142, RNA5SP448, FADS6, ARMC7, ENSG00000228007, AC087289.1, GALR2, UBE2O, MGAT5B, ENSG00000267432

Transcription factor: AR (androgen receptor)
